# CALM1

Organism: Homo sapiens
Source: miEAA, NPInter mature

microRNAs (193):
hsa-miR-10b-3p, hsa-miR-1178-3p, hsa-miR-1200, hsa-miR-1244, hsa-miR-1245a, hsa-miR-1248, hsa-miR-1273c, hsa-miR-1276, hsa-miR-1289, hsa-miR-1294, hsa-miR-1297, hsa-miR-1323, hsa-miR-1324, hsa-miR-134-5p, hsa-miR-135a-3p, hsa-miR-138-1-3p, hsa-miR-142-3p, hsa-miR-144-3p, hsa-miR-147a, hsa-miR-148a-3p, hsa-miR-148b-3p, hsa-miR-149-3p, hsa-miR-152-3p, hsa-miR-15a-3p, hsa-miR-15b-3p,
hsa-miR-16-1-3p, hsa-miR-16-2-3p, hsa-miR-181a-3p, hsa-miR-181b-5p, hsa-miR-181c-3p, hsa-miR-181d-5p, hsa-miR-182-3p, hsa-miR-183-3p, hsa-miR-191-3p, hsa-miR-1914-3p, hsa-miR-193a-3p, hsa-miR-193b-3p, hsa-miR-194-5p, hsa-miR-195-3p, hsa-miR-196a-3p, hsa-miR-196b-3p, hsa-miR-19a-3p, hsa-miR-19b-1-5p, hsa-miR-19b-2-5p, hsa-miR-205-3p, hsa-miR-2053, hsa-miR-2115-3p, hsa-miR-212-3p, hsa-miR-216a-3p, hsa-miR-218-1-3p,
hsa-miR-221-3p, hsa-miR-222-3p, hsa-miR-223-3p, hsa-miR-24-1-5p, hsa-miR-24-2-5p, hsa-miR-26a-2-3p, hsa-miR-26b-3p, hsa-miR-29b-1-5p, hsa-miR-29b-2-5p, hsa-miR-302a-3p, hsa-miR-3065-3p, hsa-miR-30a-3p, hsa-miR-30d-3p, hsa-miR-30e-3p, hsa-miR-31-3p, hsa-miR-3118, hsa-miR-3120-3p, hsa-miR-3123, hsa-miR-3133, hsa-miR-3136-5p, hsa-miR-3138, hsa-miR-3143, hsa-miR-3148, hsa-miR-3151-5p, hsa-miR-3152-3p,
hsa-miR-3155a, hsa-miR-3157-5p, hsa-miR-3159, hsa-miR-3162-5p, hsa-miR-3163, hsa-miR-3166, hsa-miR-3168, hsa-miR-3173-3p, hsa-miR-3182, hsa-miR-3194-5p, hsa-miR-320e, hsa-miR-323b-3p, hsa-miR-335-3p, hsa-miR-338-3p, hsa-miR-33a-3p, hsa-miR-340-3p, hsa-miR-34a-3p, hsa-miR-34b-3p, hsa-miR-362-3p, hsa-miR-374a-3p, hsa-miR-374c-5p, hsa-miR-382-3p, hsa-miR-410-3p, hsa-miR-411-3p, hsa-miR-412-3p,
hsa-miR-424-3p, hsa-miR-425-3p, hsa-miR-4252, hsa-miR-4256, hsa-miR-4262, hsa-miR-4273, hsa-miR-4282, hsa-miR-429, hsa-miR-4291, hsa-miR-4297, hsa-miR-4298, hsa-miR-4311, hsa-miR-4317, hsa-miR-4328, hsa-miR-4458, hsa-miR-4500, hsa-miR-452-3p, hsa-miR-484, hsa-miR-488-3p, hsa-miR-489-3p, hsa-miR-491-3p, hsa-miR-493-3p, hsa-miR-497-3p, hsa-miR-498-5p, hsa-miR-502-3p,
hsa-miR-504-5p, hsa-miR-505-3p, hsa-miR-511-5p, hsa-miR-512-3p, hsa-miR-513c-5p, hsa-miR-514b-3p, hsa-miR-515-3p, hsa-miR-516a-3p, hsa-miR-516b-3p, hsa-miR-517-5p, hsa-miR-519a-3p, hsa-miR-519e-3p, hsa-miR-520d-3p, hsa-miR-524-3p, hsa-miR-544a, hsa-miR-544b, hsa-miR-545-3p, hsa-miR-548a-3p, hsa-miR-548c-3p, hsa-miR-548e-3p, hsa-miR-548f-3p, hsa-miR-548k, hsa-miR-548m, hsa-miR-548o-3p, hsa-miR-548p,
hsa-miR-548t-5p, hsa-miR-548u, hsa-miR-548v, hsa-miR-548x-3p, hsa-miR-549a-3p, hsa-miR-5590-3p, hsa-miR-568, hsa-miR-570-3p, hsa-miR-579-3p, hsa-miR-583, hsa-miR-586, hsa-miR-589-3p, hsa-miR-590-3p, hsa-miR-593-3p, hsa-miR-595, hsa-miR-602, hsa-miR-603, hsa-miR-607, hsa-miR-621, hsa-miR-624-3p, hsa-miR-625-3p, hsa-miR-635, hsa-miR-648, hsa-miR-651-5p, hsa-miR-654-3p,
hsa-miR-655-3p, hsa-miR-656-3p, hsa-miR-660-5p, hsa-miR-664a-3p, hsa-miR-6838-5p, hsa-miR-765, hsa-miR-766-3p, hsa-miR-767-3p, hsa-miR-802, hsa-miR-876-3p, hsa-miR-887-3p, hsa-miR-892b, hsa-miR-922, hsa-miR-942-5p, hsa-miR-943, hsa-miR-95-3p, hsa-miR-96-3p, hsa-miR-98-5p
